# Ovoid vertebral bodies

Organism: Homo sapiens
Source: Human Phenotype Ontology gene annotations

When viewed in lateral radiographs, vertebral bodies have a roughly rectangular configuration. This term applies if the vertebral body appears rounded or oval.

Genes with this phenotype in their diseases (31):
- ADAMTSL2 (ADAMTS like 2): geleophysic dysplasia 1 (OMIM:231050, 6/10)
- POP1 (POP1 ribonuclease P/MRP subunit): anauxetic dysplasia 2 (OMIM:617396, 1/1)
- LTBP3 (latent transforming growth factor beta binding protein 3): Acromicric dysplasia (ORPHA:969, occasional)
- SBDS (SBDS ribosome maturation factor): Shwachman-Diamond syndrome 1 (OMIM:260400)
- ARSB (arylsulfatase B): mucopolysaccharidosis type 6 (OMIM:253200)
- LTBP1 (latent transforming growth factor beta binding protein 1): cutis laxa, autosomal recessive, type 2E (OMIM:619451, 1/8)
- MATN3 (matrilin 3): spondyloepimetaphyseal dysplasia, matrilin-3 type (OMIM:608728)
- BNIP1 (BCL2 interacting protein 1): spondyloepiphyseal dysplasia, Holling type (OMIM:621345, 2/2)
- GNPTAB (N-acetylglucosamine-1-phosphate transferase subunits alpha and beta): mucolipidosis type II (OMIM:252500)
- LBR (lamin B receptor): regressive spondylometaphyseal dysplasia (OMIM:618019, 1/1)
- SLC13A1 (solute carrier family 13 member 1): hyposulfatemia with skeletal dysplasia (OMIM:621654, 2/2)
- FN1 (fibronectin 1): spondylometaphyseal dysplasia, 'corner fracture' type (OMIM:184255, 5/8); Spondylometaphyseal dysplasia, 'corner fracture' type (ORPHA:93315, very frequent)
- FUCA1 (alpha-L-fucosidase 1): fucosidosis (OMIM:230000, 1/1)
- TOMM7 (translocase of outer mitochondrial membrane 7): Garg-Mishra progeroid syndrome (OMIM:620601, 1/1)
- ABCC9 (ATP binding cassette subfamily C member 9): hypertrichotic osteochondrodysplasia Cantu type (OMIM:239850); Cantú syndrome (ORPHA:1517, frequent)
- GLB1 (galactosidase beta 1): mucopolysaccharidosis type 4B (OMIM:253010)
- SRP54 (signal recognition particle 54): Shwachman-Diamond syndrome 1 (OMIM:260400)
- IHH (Indian hedgehog signaling molecule): Acrocapitofemoral dysplasia (ORPHA:63446, frequent); acrocapitofemoral dysplasia (OMIM:607778)
- FBN1 (fibrillin 1): geleophysic dysplasia 2 (OMIM:614185); Acromicric dysplasia (ORPHA:969, occasional); Acromicric dysplasia (OMIM:102370)
- KCNJ8 (potassium inwardly rectifying channel subfamily J member 8): Cantú syndrome (ORPHA:1517, frequent)
- UBE3B (ubiquitin protein ligase E3B): oculocerebrofacial syndrome, Kaufman type (OMIM:244450)
- COL2A1 (collagen type II alpha 1 chain): spondylometaphyseal dysplasia, 'corner fracture' type (OMIM:184255, 5/8); spondyloperipheral dysplasia (OMIM:271700, 1/1); Torrance type platyspondylic dysplasia (OMIM:151210, 1/2); 3 more
- SLC35D1 (solute carrier family 35 member D1): schneckenbecken dysplasia (OMIM:269250, 1/1)
- DNAJC21 (DnaJ heat shock protein family (Hsp40) member C21): Shwachman-Diamond syndrome 1 (OMIM:260400)
- PCYT1A (phosphate cytidylyltransferase 1A, choline): Spondylometaphyseal dysplasia-cone-rod dystrophy syndrome (ORPHA:85167, very frequent); spondylometaphyseal dysplasia-cone-rod dystrophy syndrome (OMIM:608940)
- SMARCAL1 (SNF2 related chromatin remodeling annealing helicase 1): Schimke immuno-osseous dysplasia (ORPHA:1830, frequent); Schimke immuno-osseous dysplasia (OMIM:242900)
- B3GALT6 (beta-1,3-galactosyltransferase 6): B3GALT6-related spondylodysplastic Ehlers-Danlos syndrome (ORPHA:536467, frequent); spondyloepimetaphyseal dysplasia with joint laxity, type 1, with or without fractures (OMIM:271640)
- GALNS (galactosamine (N-acetyl)-6-sulfatase): mucopolysaccharidosis type 4A (OMIM:253000)
- LIFR (LIF receptor subunit alpha): Stüve-Wiedemann syndrome 1 (OMIM:601559, 1/6)
- COMP (cartilage oligomeric matrix protein): multiple epiphyseal dysplasia type 1 (OMIM:132400)
- NPR2 (natriuretic peptide receptor 2): acromesomelic dysplasia 1, Maroteaux type (OMIM:602875); Acromesomelic dysplasia, Maroteaux type (ORPHA:40, frequent)

Further genes annotated to more specific terms (5):
NAGLU, TBX15, GNS, SGSH, HGSNAT

Identifier: HP:0003300
Synonyms: Oval vertebral bodies; Ovoid vertebrae; Ovoid-shaped vertebral bodies
Parent terms: is a Abnormal vertebral body morphology
Child terms with annotated genes: Ovoid thoracolumbar vertebrae (4); Anterior rounding of vertebral bodies (1)
